GOCC_BASEMENT_MEMBRANE_INTERSTITIAL_MATRIX_INTERFACE
Mus musculus, MSigDB 2026.2.Mm, GO cellular component

basement membrane/interstitial matrix interface

Exact source: GO:0140086

Members (7):
Col6a4, Col6a1, Col7a1, Col6a5, Col6a6, Col6a2, Dcn
